Transcription factor: ZNF207 (zinc finger protein 207)
Species: Homo sapiens
Database: ChEA3 tissue library, colon
Content: genes co-expressed with the factor in samples of this tissue

Co-expressed genes (300):
KNTC1 CPSF6 RBM26 ATR USP34 ZGRF1 VPS13A MDN1 SRSF10 PAXBP1 SREK1 PHF20L1 CEP295 RIF1 ZNF594 ANKRD36 VTI1A ACACA RBM12B NKTR BRCA2 GEN1 LRBA SMG1P3 SMG1P1
ZNG1A BRWD1 ANKRD36C HELLS TMEM161B RTTN POLQ ALMS1 TAS2R14 SMG1 EDRF1 DMTF1 YTHDC2 NF1 G2E3 NBPF9 BRIP1 PRP4K UBR5 BDP1 NAA25 CCDC14 GPR22 TAS2R20 SENP6
DNAH14 KRR1 ZZZ3 RP11-1264N5.1 TAS2R30 PTCD3 TAS2R18P CCDC66 N4BP2L2 ZFYVE16 MBTD1 AP000866.1 DST AC159540.14 OR51K1P MTAP FBXO22 TAS2R4 VPS13B AP004290.1 WDR11 OR52D1 ATAD5 OR51I1 CHD2
CSPP1 HSPD1P11 TAS2R31 ARID2 OR51A10P VWDE ICE2 ATM ANKRD36B ERVFRD-3 OR51M1 TAS2R50 ITPRID2 BTAF1 OR51J1 U2SURP BLOC1S6 TAS2R46 OR51Q1 KIF20B IL1RAPL1 OR51I2 HMGA2 OR51B6 MYSM1
TUT4 AC005042.2 MEGF11 RP11-343C2.10 GLIPR1L1 TUBB8P1 TBC1D32 C1GALT1P1 CRYZP1 TTN THADA FAT1 CEP95 CEP192 LRRC37A4P UHRF2 ZNF587B UBN2 AC013410.1 CYP19A1 NECTIN3 ANAPC1 ASCC3 KIF24 TAS2R3
NUFIP2 ABCC2 ASPM AC069063.2 VWA8 NUTM2G FIRRM OR4F3 RP11-673D15.8 ZBTB20 WASH5P OR7A19P OR51B5 UCHL5 RAPGEF6 PCNX4 ALOX12P2 MRE11 AC002543.2 ZNF680 AC005477.1 WDR33 ASB14 RPL23P4 HIF1AN
SACS OR13H1 RP11-25J3.2 AC009310.1 KRT8P4 CPAP RP11-93M12.1 RANBP17 ZNF780B AFG2A TBC1D8B AC003989.4 RP11-777B9.1 CHRNG TRIM33 BTF3L4P4 OR51B3P OR13K1P SLC25A36 PHF3 SMCHD1 TRA2B ETF1P2 RPE65 CIP2A
HTR7 TASOR2 SHPRH TACR3 POLHP1 ADAM22 RPL17P17 CHD1 MARCHF7 MATR3 BLID SMC5 MYCBP2 CLDN20 SLC25A14P1 ANAPC5 ZNF644 TATDN1P1 MGA AC104389.31 MED13 ZMYM2 RAD18 MARK3P1 HNRNPH1
TAS2R43 TTF2 RP11-451F14.1 USP24 INSYN2A CCDC150 MMS22L FAM204A BPTF INTS7 SMARCAD1 OR51B2 AC092881.1 INVS KNL1 RBM15 GDAP1 RBM17P2 ARHGAP11B RP11-320P11.1 FANCD2 AP004289.2 USP46 STXBP5L CHML
RP11-767L7.1 LCORL SLK POLA1 MKLN1 MTBP FUBP1 MTMR9 KCNMB2 CENPC RP11-5N19.3 MON2 TMEM182 MAPK8 DDX60L RP11-420K10.1 KDM5A FSIP2 REV1 RBM12 KANSL1 SEPTIN14P12 PTAR1 SHTN1 PHIP
KCTD4 RP11-437B10.1 ABCA11P MAP3K7 RPL7AP23 ZNF107 PCNX2 MED13L NFAT5 NR2C2 MTND4P32 SPICE1 GPR180 ZKSCAN8 ZNF195 AC002075.3 TAS2R19 AQR GNPDA2 TRPM7 DLEU7 ADGRV1 MLLT10 TAS2R63P OR2D3
ATRX RP11-384B12.3 SMC4 SETX CNOT2 BTBD18 THOC2 RP5-916O11.3 DDX3P3 GRIN2B PPIP5K2 COL4A4 OMG NHLRC2 EHBP1 B3GALT2 MIS18BP1 SUPT20H RP11-506H20.2 FNBP4 PNPT1 KPNA5 ZBTB37 CPLANE1 PCF11
